Organism: Mus musculus
Source: miEAA, GO Annotations indirect mature

microRNAs (6):
mmu-miR-149-5p mmu-miR-3097-3p mmu-miR-329-3p mmu-miR-362-3p mmu-miR-717 mmu-miR-9-5p

microRNA set: polynucleotide 5'-hydroxyl-kinase activity (GO:0051731)
